Organism: Homo sapiens
Source: Harmonizome dataset DisGeNET Gene-Disease Associations
Set type: disease
Association: gene-disease associations curated from genetic association studies
Measurement: genetic association by data aggregation from genome-wide association and other genetic association studies

Genes (11):
- CHD7 (chromodomain helicase DNA binding protein 7)
- FOXE1 (forkhead box E1)
- IGSF1 (immunoglobulin superfamily member 1)
- KAT6B (lysine acetyltransferase 6B)
- NKX2-1 (NK2 homeobox 1)
- NKX2-5 (NK2 homeobox 5)
- PAX8 (paired box 8)
- SLC26A4 (solute carrier family 26 member 4)
- TG (thyroglobulin)
- TSHR (thyroid stimulating hormone receptor)
- TTF2 (transcription termination factor 2)

Set: Thyroid Agenesis
The congenital absence of the thyroid gland. (Human Phenotype Ontology, HP_0008191)
Link: https://www.disgenet.org/browser/0/1/0/C0749420
